# 2'-5'-oligoadenylate synthetase activity

Organism: Canis lupus familiaris
Source: Gene Ontology annotations
Aspect: molecular function
Evidence codes: IBA biological aspect of ancestor; IEA electronic annotation

Catalysis of the reaction: ATP = pppA(2'p5'A)n oligomers. This reaction requires the binding of double-stranded RNA.

Genes annotated directly (1):
- LOC102153214 (2'-5'-oligoadenylate synthase 3-like): enables, IBA; IEA

Genes annotated directly: enables, IEA; IBA (4):
- LOC477518 (oligoadenylate synthetase-like 2)
- OAS2 (2'-5'-oligoadenylate synthetase 2)
- OAS3 (2'-5'-oligoadenylate synthetase 3)
- OAS1 (2'-5'-oligoadenylate synthetase 1)

Identifier: GO:0001730
Synonyms: (2-5')oligo(A) synthetase activity; 2'-5' oligoadenylate synthetase activity; 2-5A synthetase activity; oligo-2',5'-adenylate synthetase activity
Parent terms: is a adenylyltransferase activity
